Organism: Homo sapiens
Source: DGIdb

Targets (10):
- CYP1A1 (cytochrome P450 family 1 subfamily A member 1): NCI
- POLB (DNA polymerase beta): DTC
- TNF (tumor necrosis factor): NCI
- RELA (RELA proto-oncogene, NF-kB subunit): DTC
- NFKB1 (nuclear factor kappa B subunit 1): DTC
- GAA (alpha glucosidase): DTC
- AFP (alpha fetoprotein): NCI
- POLK (DNA polymerase kappa): DTC
- KDM4E (lysine demethylase 4E): DTC
- NFKB2 (nuclear factor kappa B subunit 2): DTC

Compound: RUTIN
